microRNA set: LRRC31
Species: Homo sapiens
Database: miEAA, miRTarBase mature

microRNAs (7):
- hsa-miR-223-5p
- hsa-miR-3924
- hsa-miR-5011-5p
- hsa-miR-511-3p
- hsa-miR-5580-3p
- hsa-miR-6504-3p
- hsa-miR-656-3p
